Phenotype: Single transverse palmar crease
Species: Homo sapiens
Database: Human Phenotype Ontology gene annotations
Description: The distal and proximal transverse palmar creases are merged into a single transverse palmar crease.
Identifier: HP:0000954
Synonyms: Simian crease; Simian creases; Simian line; Single flexion crease; Single palmar crease; Single palmar creases
Parent terms: is a Abnormal palmar crease morphology
Child terms with annotated genes: Bilateral single transverse palmar creases (75)

Genes with this phenotype in their diseases (186):
- LIFR: Stüve-Wiedemann syndrome 1 (OMIM:601559)
- ZNF462: Weiss-Kruszka Syndrome (ORPHA:502430, occasional); Weiss-Kruszka syndrome (OMIM:618619, 2/24)
- ANKRD11: KBG syndrome (OMIM:148050); KBG syndrome (ORPHA:2332, frequent)
- RAD21 (RAD21 cohesin complex component): Cornelia de Lange syndrome 4 (OMIM:614701, 1/2)
- CSNK2A1: Okur-Chung neurodevelopmental syndrome (OMIM:617062, 1/5)
- TRIO: intellectual developmental disorder, autosomal dominant 44, with microcephaly (OMIM:617061, 1/4)
- TPM2: arthrogryposis, distal, type 1A (OMIM:108120)
- AHDC1: AHDC1-related intellectual disability - obstructive sleep apnea - mild dysmorphism syndrome (OMIM:615829, 5/8)
- FGFRL1: Wolf-Hirschhorn syndrome (OMIM:194190, occasional)
- GJA5: chromosome 1q21.1 deletion syndrome (OMIM:612474, 3/21)
- RERE: neurodevelopmental disorder with or without anomalies of the brain, eye, or heart (OMIM:616975, 2/2)
- TOP2B: B-cell immunodeficiency, distal limb anomalies, and urogenital malformations (OMIM:609296, 2/2)
- FIG4: Yunis-Varon syndrome (ORPHA:3472, frequent); Yunis-Varon syndrome (OMIM:216340, 10/14)
- BMP4 (bone morphogenetic protein 4): microphthalmia with brain and digit anomalies (OMIM:607932)
- ITCH: syndromic multisystem autoimmune disease due to ITCH deficiency (OMIM:613385, 1/1)
- PIGS: glycosylphosphatidylinositol biosynthesis defect 18 (OMIM:618143, 1/6)
- GDF5: acromesomelic dysplasia, Hunter-Thompson type (OMIM:201250)
- TCF12: TCF12-related craniosynostosis (OMIM:615314, 8/72)
- GNB2: neurodevelopmental disorder with hypotonia and dysmorphic facies (OMIM:619503, 1/12)
- ARL3: Joubert syndrome 35 (OMIM:618161, 1/4)
- CPLX1: Wolf-Hirschhorn syndrome (OMIM:194190, occasional)
- RIN2: RIN2 syndrome (OMIM:613075, occasional)
- NDUFB11: linear skin defects with multiple congenital anomalies 1 (OMIM:309801, 1/8)
- CILK1: endocrine-cerebro-osteodysplasia syndrome (OMIM:612651, 3/3)
- NSD2 (nuclear receptor binding SET domain protein 2): Wolf-Hirschhorn syndrome (OMIM:194190, occasional)
- KDM4B: intellectual developmental disorder, autosomal dominant 65 (OMIM:619320, 1/9)
- TM2D3: neurocardiorenal malformation syndrome (OMIM:621379, 1/1)
- KDM6B: neurodevelopmental disorder with coarse facies and mild distal skeletal abnormalities (OMIM:618505, 1/2)
- UBR7 (ubiquitin protein ligase E3 component n-recognin 7): Li-Campeau syndrome (OMIM:619189, 1/7)
- RPS23: brachycephaly, trichomegaly, and developmental delay (OMIM:617412, 2/2)
- UBE3B: oculocerebrofacial syndrome, Kaufman type (OMIM:244450)
- NSD1: Sotos syndrome (OMIM:117550, 1/1)
- TFAP2A (transcription factor AP-2 alpha): branchiooculofacial syndrome (OMIM:113620)
- EHMT1: Kleefstra syndrome 1 (OMIM:610253)
- COG1: COG1-congenital disorder of glycosylation (OMIM:611209, 1/2)
- IFT43: short-rib thoracic dysplasia 18 with polydactyly (OMIM:617866, 1/2)
- AFF3: KINSSHIP syndrome (OMIM:619297, 1/18)
- FEM1B: neurodevelopmental disorder with behavioral, ear, and skeletal abnormalities (OMIM:621263, 1/5)
- CEP57: mosaic variegated aneuploidy syndrome 2 (OMIM:614114, 1/1)
- SMPD4: neurodevelopmental disorder with microcephaly, arthrogryposis, and structural brain anomalies (OMIM:618622, 1/21)
- DOCK6: Adams-Oliver syndrome 2 (OMIM:614219)
- KMT2D: choanal atresia-athelia-hypothyroidism-delayed puberty-short stature syndrome (OMIM:620186, 1/9); Kabuki syndrome 1 (OMIM:147920, 2/3)
- SMOC1: microphthalmia with limb anomalies (OMIM:206920, 3/4)
- TRIM37: mulibrey nanism (OMIM:253250, 2/42)
- CDC42BPB (CDC42 binding protein kinase beta): Chilton-Okur-Chung neurodevelopmental syndrome (OMIM:619841, 1/14)
- CRNKL1: progressive microcephaly with simplified gyral pattern and cerebellar hypoplasia (OMIM:621436, 1/1)
- TBX5: Holt-Oram syndrome (OMIM:142900, 1/1)
- NUP107: Galloway-Mowat syndrome 7 (OMIM:618348, 2/5)
- NIPBL: Cornelia de Lange syndrome 1 (OMIM:122470, 20/32)
- TSEN2: pontocerebellar hypoplasia type 2B (OMIM:612389, 1/1)
- DPH2: developmental delay with short stature, dysmorphic facial features, and sparse hair 2 (OMIM:620062, 1/3)
- ALDH6A1: methylmalonate semialdehyde dehydrogenase deficiency (OMIM:614105, 1/1)
- MED25: congenital cataract-microcephaly-nevus flammeus simplex-severe intellectual disability syndrome (OMIM:616449, 2/5); Basel-Vanagaite-Smirin-Yosef syndrome (ORPHA:464738, occasional)
- SMAD2: congenital heart defects, multiple types, 8, with or without heterotaxy (OMIM:619657, 1/2)
- TBCK: hypotonia, infantile, with psychomotor retardation and characteristic facies 3 (OMIM:616900, 3/3)
- GRIN1: neurodevelopmental disorder with or without hyperkinetic movements and seizures, autosomal recessive (OMIM:617820, 1/2)
- MSL3 (MSL complex subunit 3): Basilicata-Akhtar syndrome (OMIM:301032, 4/16)
- ARID2: Coffin-Siris syndrome 6 (OMIM:617808, 1/1)
- COX7B: linear skin defects with multiple congenital anomalies 1 (OMIM:309801, 1/8)
- HYAL2 (hyaluronidase 2): Muggenthaler-Chowdhury-Chioza syndrome (OMIM:621063, 5/9)
- BICD2: spinal muscular atrophy, lower extremity-predominant, 2b, prenatal onset, autosomal dominant (OMIM:618291, 1/2)
- PEX12: peroxisome biogenesis disorder type 3B (OMIM:266510)
- RPS6KA3: Coffin-Lowry syndrome (OMIM:303600)
- TOE1 (target of EGR1, exonuclease): pontocerebellar hypoplasia type 7 (OMIM:614969, 1/13)
- MCTP2: Distal deletion 15q syndrome (ORPHA:1596, occasional)
- MED12: FG syndrome type 1 (ORPHA:93932, occasional); FG syndrome 1 (OMIM:305450)
- NSDHL: CHILD syndrome (OMIM:308050, 1/1)
- DHX30: neurodevelopmental disorder with severe motor impairment and absent language (OMIM:617804, 1/12)
- MEF2C (myocyte enhancer factor 2C): neurodevelopmental disorder with hypotonia, stereotypic hand movements, and impaired language (OMIM:613443, 1/6)
- RNU4ATAC: microcephalic osteodysplastic primordial dwarfism type I (OMIM:210710); Roifman syndrome (OMIM:616651, 5/6)
- MEGF8: MEGF8-related Carpenter syndrome (OMIM:614976, 1/5)
- RAB11B (RAB11B, member RAS oncogene family): neurodevelopmental disorder with ataxic gait, absent speech, and decreased cortical white matter (OMIM:617807, 2/5)
- TCF4: Pitt-Hopkins syndrome (OMIM:610954); Pitt-Hopkins syndrome (ORPHA:2896, very frequent)
- VAC14: Yunis-Varon syndrome (ORPHA:3472, frequent)
- CREBBP: Rubinstein-Taybi syndrome due to CREBBP mutations (OMIM:180849)
- NEXMIF: X-linked intellectual disability, Cantagrel type (OMIM:300912, 1/1)
- SMC3: Cornelia de Lange syndrome 3 (OMIM:610759, 5/14)
- BRF1: cerebellar-facial-dental syndrome (OMIM:616202, 2/6); Cerebellar-facial-dental syndrome (ORPHA:444072, occasional)
- RBM10: TARP syndrome (OMIM:311900); TARP syndrome (ORPHA:2886, occasional)
- IGF1: Growth delay due to insulin-like growth factor type 1 deficiency (ORPHA:73272, occasional)
- ZNF292: intellectual developmental disorder, autosomal dominant 64 (OMIM:619188, 2/15)
- EP300: Rubinstein-Taybi syndrome due to CREBBP mutations (OMIM:180849)
- SMC5: Atelis syndrome 2 (OMIM:620185, 1/4)
- G6PC3: autosomal recessive severe congenital neutropenia due to G6PC3 deficiency (OMIM:612541)
- SPRTN (SprT-like N-terminal domain): progeroid features-hepatocellular carcinoma predisposition syndrome (OMIM:616200, 3/3)
- MTFMT: combined oxidative phosphorylation defect type 15 (OMIM:614947, 1/3)
- ROR2: autosomal recessive Robinow syndrome (OMIM:268310, 5/19)
- CCT3: neurodevelopmental disorder with speech or visual impairment and brain hypomyelination (OMIM:621034, 1/1)
- SPTBN1: developmental delay, impaired speech, and behavioral abnormalities (OMIM:619475, 1/29)
- UBR1: Johanson-Blizzard syndrome (OMIM:243800)
- RPL10: X-linked intellectual disability-cerebellar hypoplasia-spondylo-epiphyseal dysplasia syndrome (ORPHA:459070, occasional); intellectual developmental disorder, X-linked, syndromic 35 (OMIM:300998, 3/7); X-linked microcephaly-growth retardation-prognathism-cryptorchidism syndrome (ORPHA:435938, frequent)
- FOXP1: FOXP1 Syndrome (ORPHA:391372, frequent)
- PEX5: peroxisome biogenesis disorder 2A (Zellweger) (OMIM:214110)
- PEX1: peroxisome biogenesis disorder 1A (Zellweger) (OMIM:214100, 2/2)
- UFC1: neurodevelopmental disorder with spasticity and poor growth (OMIM:618076, 1/8)
- TAF6 (TATA-box binding protein associated factor 6): Alazami-Yuan syndrome (OMIM:617126, 1/4)
- ZMYM2: neurodevelopmental-craniofacial syndrome with variable renal and cardiac abnormalities (OMIM:619522, 1/19)
- GLE1: lethal arthrogryposis-anterior horn cell disease syndrome (OMIM:611890)
- FILIP1: neuromuscular disorder, congenital, with dysmorphic facies (OMIM:620775, 1/5)
- NGLY1: congenital disorder of deglycosylation 1 (OMIM:615273, 1/2)
- B3GLCT: Peters plus syndrome (OMIM:261540)
- IFT122: cranioectodermal dysplasia 1 (OMIM:218330)
- SETBP1: Schinzel-Giedion midface retraction syndrome (OMIM:269150)
- DLK1: Kagami-Ogata syndrome due to paternal uniparental disomy of chromosome 14 (ORPHA:96334, occasional); Kagami-Ogata syndrome due to maternal 14q32.2 microdeletion (ORPHA:254528, occasional)
- RTL1 (retrotransposon Gag like 1): Kagami-Ogata syndrome due to paternal uniparental disomy of chromosome 14 (ORPHA:96334, occasional); Kagami-Ogata syndrome due to maternal 14q32.2 microdeletion (ORPHA:254528, occasional)
- PPP2CA: Houge-Janssens syndrome 3 (OMIM:618354, 5/16)
- PPP2R3C: gonadal dysgenesis, dysmorphic facies, retinal dystrophy, and myopathy (OMIM:618419, 4/4)
- KDM6A: Kabuki syndrome 1 (OMIM:147920, 2/3)
- VPS13B: Cohen syndrome (OMIM:216550)
- B4GALT7: Ehlers-Danlos syndrome, spondylodysplastic type, 1 (OMIM:130070)
- FBXO11: intellectual developmental disorder with dysmorphic facies and behavioral abnormalities (OMIM:618089, 1/20)
- RNU4-2: neurodevelopmental disorder with hypotonia, brain anomalies, distinctive facies, and absent language (OMIM:620851, 11/61)
- GTF3C3: neurodevelopmental disorder with dysmorphic facies, brain anomalies, and seizures (OMIM:621201, 1/12)
- ADNP: Helsmoortel-Van der Aa syndrome (ORPHA:404448, occasional)
- CTBP1: Wolf-Hirschhorn syndrome (OMIM:194190, occasional)
- MAP3K7 (mitogen-activated protein kinase kinase kinase 7): Frontometaphyseal dysplasia (ORPHA:1826, occasional)
- LMX1B: 9q33.3q34.11 microdeletion syndrome (ORPHA:495818, occasional)
- PLAA (phospholipase A2 activating protein): PLAA-associated neurodevelopmental disorder (ORPHA:521426, frequent); neurodevelopmental disorder with progressive microcephaly, spasticity, and brain anomalies (OMIM:617527, 3/7)
- FGD1: Aarskog-Scott syndrome (ORPHA:915, occasional); Aarskog-Scott syndrome, X-linked (OMIM:305400, 6/13)
- SLC25A12: developmental and epileptic encephalopathy, 39 (OMIM:612949, 2/2)
- NOG (noggin): multiple synostoses syndrome 1 (OMIM:186500)
- PIEZO2: Gordon syndrome (OMIM:114300)
- CTCF: CTCF-related neurodevelopmental disorder (OMIM:615502, 5/50); CTCF-related neurodevelopmental disorder (ORPHA:363611, frequent)
- SMS: intellectual developmental disorder, X-linked, syndromic, Snyder-Robinson type (OMIM:309583, 1/2)
- PEX6: peroxisome biogenesis disorder 4B (OMIM:614863)
- FAM177A1: neurodevelopmental disorder with white matter abnormalities and gait disturbance (OMIM:621152, 2/5)
- PKDCC: rhizomelic limb shortening with dysmorphic features (OMIM:618821, 1/2)
- CSGALNACT1: skeletal dysplasia, mild, with joint laxity and advanced bone age (OMIM:618870, 2/2)
- CCNQ: syndactyly-telecanthus-anogenital and renal malformations syndrome (OMIM:300707, 1/1)
- SMARCAD1: BASAN syndrome (OMIM:129200)
- WHCR: Wolf-Hirschhorn syndrome (OMIM:194190, occasional)
- SMARCA2: intellectual disability-sparse hair-brachydactyly syndrome (OMIM:601358, 1/3)
- KATNB1: lissencephaly 6 with microcephaly (OMIM:616212, 1/5)
- THOC2: X-linked intellectual disability-short stature-overweight syndrome (ORPHA:457240, occasional)
- FBXO28: developmental and epileptic encephalopathy 100 (OMIM:619777, 1/1)
- NBAS: short stature-optic atrophy-Pelger-Huët anomaly syndrome (OMIM:614800, 5/34)
- DEPDC5: developmental and epileptic encephalopathy 111 (OMIM:620504, 1/7)
- LTBP4: cutis laxa with severe pulmonary, gastrointestinal and urinary anomalies (OMIM:613177, 1/4)
- LONP1 (lon peptidase 1, mitochondrial): Pyruvate dehydrogenase E1-alpha deficiency (ORPHA:79243, occasional)
- DDX11: Warsaw breakage syndrome (OMIM:613398)
- TGDS: Catel-Manzke syndrome (OMIM:616145)
- HCCS: linear skin defects with multiple congenital anomalies 1 (OMIM:309801, 1/8)
- XYLT1: Desbuquois dysplasia 2 (OMIM:615777, 2/7)
- EXTL3: immunoskeletal dysplasia with neurodevelopmental abnormalities (OMIM:617425, 5/7)
- CEP55: multinucleated neurons-anhydramnios-renal dysplasia-cerebellar hypoplasia-hydranencephaly syndrome (OMIM:236500, 3/3)
- COX14: mitochondrial complex IV deficiency, nuclear type 10 (OMIM:619053, 1/1)
- CDK19: developmental and epileptic encephalopathy, 87 (OMIM:618916)
- TASP1: Suleiman-El-Hattab syndrome (OMIM:618950, 3/4)
- BHLHA9: mesoaxial synostotic syndactyly with phalangeal reduction (OMIM:609432)
- ATP6V1A: autosomal recessive cutis laxa type 2D (OMIM:617403, 1/3)
- EBF3 (EBF transcription factor 3): Distal deletion 10q syndrome (ORPHA:96148, occasional)
- MEG3: Kagami-Ogata syndrome due to paternal uniparental disomy of chromosome 14 (ORPHA:96334, occasional); Kagami-Ogata syndrome due to maternal 14q32.2 microdeletion (ORPHA:254528, occasional)
- ZFX: intellectual developmental disorder, X-linked, syndromic 37 (OMIM:301118, 2/18)
- IFT57: orofaciodigital syndrome 18 (OMIM:617927)
- VPS51 (VPS51 subunit of GARP complex): pontocerebellar hypoplasia, type 13 (OMIM:618606, 1/1)
- CLCN7: hypopigmentation, organomegaly, and delayed myelination and development (OMIM:618541, 1/2)
- TMEM147: neurodevelopmental disorder with facial dysmorphism, absent language, and pseudo-pelger-huet anomaly (OMIM:620075, 3/22)
- SET: intellectual developmental disorder, autosomal dominant 58 (OMIM:618106, 1/5)
- RNU5B-1: neurodevelopmental disorder with seizures and joint laxity (OMIM:621302, 2/4)
- PEX2: peroxisome biogenesis disorder 5A (Zellweger) (OMIM:614866)
- POLRMT (RNA polymerase mitochondrial): combined oxidative phosphorylation deficiency 55 (OMIM:619743, 1/8)
- DPAGT1 (dolichyl-phosphate N-acetylglucosaminephosphotransferase 1): DPAGT1-congenital disorder of glycosylation (OMIM:608093, 1/1)
- FLNA (filamin A): Frontometaphyseal dysplasia (ORPHA:1826, occasional)
- H4C9: Tessadori-Van Haaften neurodevelopmental syndrome 4 (OMIM:619951, 1/3)
- NAA20: intellectual developmental disorder, autosomal recessive 73 (OMIM:619717, 2/5)
- MAP1B: periventricular nodular heterotopia 9 (OMIM:618918, 1/1)
- PUF60: 8q24.3 microdeletion syndrome (ORPHA:508488, occasional)
- POLR1A: acrofacial dysostosis Cincinnati type (OMIM:616462, 1/1)
- WAC: Facial dysmorphism-developmental delay-behavioral abnormalities syndrome due to WAC point mutation (ORPHA:466950, occasional)
- LETM1: Wolf-Hirschhorn syndrome (OMIM:194190, occasional)
- STAG1: STAG1-related intellectual disability-facial dysmorphism-gastroesophageal reflux syndrome (ORPHA:502434, occasional)
- ARID1B: Coffin-Siris syndrome 1 (OMIM:135900, 3/9)
- APC: 5q22 microdeletion syndrome (ORPHA:261584, occasional)
- H3-3A (H3.3 histone A): Bryant-Li-Bhoj neurodevelopmental syndrome 1 (OMIM:619720, 1/33)
- PPP3CA: developmental and epileptic encephalopathy 91 (OMIM:617711, 1/6)
- DLX4: orofacial cleft 15 (OMIM:616788, 1/2)
- JARID2: developmental delay with variable intellectual disability and dysmorphic facies (OMIM:620098, 1/16)
- ATR: Seckel syndrome 1 (OMIM:210600)
- PACS1: Schuurs-Hoeijmakers syndrome (ORPHA:329224, occasional)
- GJA8: chromosome 1q21.1 deletion syndrome (OMIM:612474, 3/21)
- STXBP1: 9q33.3q34.11 microdeletion syndrome (ORPHA:495818, occasional)
- CKAP2L: Filippi syndrome (OMIM:272440)
- GLYCTK: D-glyceric aciduria (OMIM:220120, 1/3)
- TRIM8: focal segmental glomerulosclerosis and neurodevelopmental syndrome (OMIM:619428, 1/5)
- PDHA1: Pyruvate dehydrogenase E1-alpha deficiency (ORPHA:79243, occasional)
- KCNK9: Birk-Barel syndrome (OMIM:612292, 3/19)

Genes in whose patients this phenotype was looked for and not seen (1):
- EZH2 (enhancer of zeste 2 polycomb repressive complex 2 subunit): Weaver syndrome (OMIM:277590, 0/3)

Further genes annotated to more specific terms (53):
BCL11A, BMPR1B, BRD4, CCBE1, CD96, CDK10, CHST3, DIS3L2, DMRT2, DPH1, ESCO2, EXT1, FGF9, FGFR2, FGFR3, GDF6, GON4L, HDAC4, HDAC8, KAT6B, MAU2, MYH3, NALCN, NECTIN1, NUP188,
NXN, PEPD, PEX10, PEX11B, PEX13, PEX14, PEX16, PEX19, PEX26, PEX3, PNPLA6, PTPRF, REL, RFC4, SEPSECS, SMC1A, SPOUT1, TAF4, TBX4, TELO2, TNNI2, TNNT3, TRPS1, TSEN15, TSEN34,
TSEN54, TWIST1, XPO1
